# ESCO2 (establishment of sister chromatid cohesion N-acetyltransferase 2) (part 2 of 2)

Organism: Homo sapiens
Source: GTRD 20.06
Method: at least one ChIP-seq meta-cluster of the factor in the promoter, -1000 to +100 bp from the transcription start site

Bound genes, continued:
HOXB5, HOXC-AS1, HOXC10, HOXC9, HOXD3, HOXD8, HPS3, HPX, HRK, HS1BP3, HS6ST1, HSD11B2, HSD17B12, HSD17B14, HSD17B6, HSD3B7, HSD52, HSDL2, HSP90B1, HSPA1B, HSPA2, HSPA2-AS1, HSPB8, HTR5A, HTR7P1,
HUS1, HYAL2, HYAL3, HYCC2, HYI, HYI-AS1, IAH1, IARS1, ICE2, ID2-AS1, IDE, IDH1, IDH1-AS1, IDH3A, IDH3B, IDS, IDUA, IER5, IFT122, IFT52, IFT56, IFT74, IFTAP, IGDCC4, IGF1R,
IGF2BP2, IGF2BP3, IGFBP3, IGFL4, IGHMBP2, IGLV3-32, IGLV6-57, IK, IKBKB, IL17RD, IL18R1, IL23A, IL34, IL6R, ILK, ILKAP, IMPDH2, INAFM1, INCA1, ING2, ING5, INHA, INHBA, INKA1, INO80B,
INO80B-WBP1, INO80C, INPP1, INPP5E, INPPL1, INSIG1, INSL6, INSYN2B, INTS12, INTS14, INTS15, INTS3, INTS5, INTS7, INVS, IPO4, IQCC, IQCH-AS1, IQCM, IQGAP1, IREB2, IRF2BP1, IRF2BP2, IRF9, IRX2,
ISG20L2, ISLR2, IST1, ISY1, ISY1-RAB43, ITGA10, ITGA3, ITGA4, ITGA5, ITGA9, ITGA9-AS1, ITGAV, ITGB3BP, ITGB4, ITGB5, ITGB8, ITGB8-AS1, ITPR1, ITPR2, IZUMO4, JADE1, JADE2, JAG1, JAKMIP2-AS1, JARID2,
JKAMP, JMJD1C, JMJD4, JMJD6, JMY, JPX, JUN, JUNB, JUND, KALRN, KANK1-AS1, KARS1, KAT2B, KAT5, KAT6A, KATNBL1, KAZN, KBTBD11-OT1, KBTBD4, KCMF1, KCNB1, KCNH1, KCNIP2, KCNIP3, KCNJ2,
KCNJ2-AS1, KCNJ6, KCNQ2, KCNT1, KCP, KCTD10, KCTD14, KCTD15, KCTD18, KCTD5, KCTD8, KCTD9, KDELR1, KDM2A, KDM3B, KDM5A, KDM5B, KDM8, KDSR, KEAP1, KHNYN, KIAA0513, KIAA0586, KIAA1143, KIAA1586,
KIAA1671, KIF13A, KIF15, KIF18B, KIF1A, KIF1B, KIF1C, KIF20B, KIF21A, KIF22, KIF23-AS1, KIF26A, KIFC3, KIRREL1, KIRREL3, KIRREL3-AS3, KITLG, KLC4, KLF3, KLF7, KLHDC8B, KLHDC9, KLHL21, KLHL22, KLHL8,
KLK11, KLLN, KMT2A, KMT2B, KMT2C, KMT2D, KNTC1, KPNA1, KPNA7, KRAS, KRT18, KRTAP5-5, KSR1, KSR2, KYAT1, L3HYPDH, L3MBTL1, LACTB2-AS1, LAMA4, LAMTOR5-AS1, LANCL2, LAPTM4B, LARP1, LAS1L, LATS1,
LBH, LBX2, LDHA, LEFTY1, LEMD2, LETMD1, LFNG, LGALS1, LGI4, LGR6, LHX2, LHX9, LIFR, LIMA1, LIMCH1, LIMD1, LINC-PINT, LINC00189, LINC00229, LINC00240, LINC00472, LINC00517, LINC00574, LINC00609, LINC00620,
LINC00664, LINC00680, LINC00682, LINC00853, LINC00886, LINC00937, LINC00957, LINC01074, LINC01116, LINC01126, LINC01140, LINC01149, LINC01159, LINC01251, LINC01270, LINC01322, LINC01399, LINC01426, LINC01460, LINC01485, LINC01535, LINC01547, LINC01551, LINC01600, LINC01716,
LINC01775, LINC01844, LINC01849, LINC01864, LINC01890, LINC01923, LINC01990, LINC02029, LINC02032, LINC02093, LINC02098, LINC02168, LINC02236, LINC02268, LINC02282, LINC02324, LINC02352, LINC02366, LINC02371, LINC02372, LINC02418, LINC02453, LINC02454, LINC02458, LINC02522,
LINC02552, LINC02593, LINC02615, LINC02709, LINC02716, LINC02733, LINC02762, LINC02823, LINC02843, LINC02846, LINC02872, LINC02944, LINC02980, LINC02983, LINC03050, LINC03143, LINGO1, LIX1, LMBRD2, LMO1, LMO4, LNC-LBCS, LNCOC1, LOC100288637, LOC100506235,
LOC100506474, LOC100507250, LOC101926907, LOC101927344, LOC101927413, LOC101927609, LOC101927687, LOC101927702, LOC101927708, LOC101927822, LOC101927839, LOC101928796, LOC101928893, LOC101929270, LOC101929488, LOC101929657, LOC102723971, LOC105369167, LOC105369885, LOC105370061, LOC105370532, LOC105371240, LOC105372253, LOC105372480, LOC105374235,
LOC105374524, LOC124900217, LOC124900275, LOC124900316, LOC124900372, LOC124900637, LOC124902860, LOC124903031, LOC124903523, LOC124903931, LOC124904411, LOC124904542, LOC124904769, LOC124904890, LOC124905067, LOC124905134, LOC124905349, LOC127814295, LOC729732, LPGAT1, LPGAT1-AS1, LPIN3, LPP, LRFN2, LRFN5,
LRP10, LRP4, LRP4-AS1, LRP6, LRRC1, LRRC15, LRRC28, LRRC37A3, LRRC37A5P, LRRC45, LRRC49, LRRC4C, LRRC59, LRRC71, LRRC8A, LRRC8C, LRRC8C-DT, LRRC8D, LRRD1, LRRIQ3, LSG1, LSM11, LSM5, LTB4R2, LTBP2,
LTBP4, LTBR, LUCAT1, LURAP1, LUZP1, LUZP2, LY6K, LYNX1, LYPD1, LYSMD3, LZIC, M1AP, MACROD1, MADD, MAF1, MAFA, MAFB, MAFF, MAGEF1, MAGI2, MAGI2-AS3, MAGI3, MAIP1, MAK16, MALAT1,
MAML2, MAML3, MAN2A1, MANBAL, MANEAL, MAP1B, MAP2, MAP2K2, MAP2K5, MAP2K5-DT, MAP3K20, MAP3K4, MAP3K5, MAP4K3-DT, MAP4K5, MAPDA, MAPK1IP1L, MAPKAPK3, MARCHF10, MARCHF3, MARCHF4, MARCHF7, MARF1, MARK2P5, MARK4,
MAST1, MATN1, MAX, MB, MB21D2, MBD4, MBD6, MBTPS1, MBTPS2, MC3R, MC5R, MCAM, MCAT, MCC, MCCC1, MCIDAS, MCM2, MCM3AP, MDFIC, MDH2, MDP1, MED13L, MED15, MED21, MED23,
MED24, MED27, MEF2C, MEGF10, MEIS2, MELTF, MELTF-AS1, MEMO1, MEOX2, MEPCE, MET, METAP1, METTL13, METTL15, METTL16, METTL21A, METTL2A, METTL5, METTL9, MFGE8, MFSD11, MFSD6, MGAT5, MGAT5B, MGRN1,
MHENCR, MICA, MICAL3, MICB, MICU2, MIDEAS-AS1, MIDN, MIF4GD, MIF4GD-DT, MIMS1, MINAR1, MINDY1, MIOS, MIPEPP3, MIR1-1HG, MIR100HG, MIR1238, MIR1243, MIR1245B, MIR1322, MIR137HG, MIR153-1, MIR193BHG, MIR194-2HG, MIR199A1,
MIR210, MIR210HG, MIR3153, MIR3185, MIR3188, MIR3661, MIR3678, MIR375, MIR378D2HG, MIR4258, MIR4289, MIR4492, MIR449C, MIR4515, MIR4519, MIR4672, MIR548AQ, MIR548H3, MIR567, MIR5787, MIR615, MIR616, MIR638, MIR6728, MIR6825,
MIR7-3, MIR7-3HG, MIR7155, MIR762HG, MIR7845, MIR7977, MIR8078, MIR99AHG, MISFA, MISO1, MITD1, MKLN1, MKNK2, MKRN2, MKRN3, MLEC, MLH1, MLXIPL, MMADHC, MMP11, MMP16, MMP17, MMP7, MMRN1, MNAT1,
MOB3A, MOB3B, MOB4, MON1A, MORN5, MOV10, MPC2, MPG, MPHOSPH6, MPLKIP, MPND, MPP2, MPRIP, MRAS, MREG, MRO, MROH1, MROH5, MRPL1, MRPL11, MRPL15, MRPL21, MRPL3, MRPL30, MRPL38,
MRPL39, MRPL40, MRPL44, MRPL55, MRPL58, MRPL9, MRPS11, MRPS2, MRPS28, MRPS30, MRPS30-DT, MRPS31, MRPS31P5, MRPS33, MRPS5, MRTO4, MSC, MSC-AS1, MSH3, MSL3P1, MST1, MST1L, MTA1, MTCL2, MTERF1,
MTERF4, MTF2, MTHFD1L, MTHFD2, MTIF2, MTMR4, MTMR9, MTOR, MTRF1, MTSS1, MTUS1, MUC1, MUCL1, MUS81, MUTYH, MXD1, MYBBP1A, MYCL, MYH9, MYL5, MYL6, MYLIP, MYO1B, MYO1E, MYO3B-AS1,
MYO9A, MYOCD, MYOF, MYOM3, MYRIP, MZT2A, N4BP2, NAA80, NAB2, NABP1, NABP2, NACA, NADK2, NAE1, NANS, NAPA, NAPG, NASP, NAV2, NBPF19, NBPF25P, NBPF26, NCAM2, NCBP2, NCBP2AS2,
NCBP2L, NCBP3, NCEH1, NCOA2, NCOR2, NDE1, NDEL1, NDST3, NDUFA10, NDUFA13, NDUFA2, NDUFA6, NDUFA6-DT, NDUFA7, NDUFAF1, NDUFAF6, NDUFAF7, NDUFB1, NDUFB3, NDUFC2, NDUFC2-KCTD14, NDUFS2, NDUFS3, NDUFS7, NEAT1,
NECAB2, NECTIN1, NECTIN3, NEDD4, NEIL2, NEIL3, NEK10, NEK2-DT, NEK5, NEK6, NELFB, NEMP1, NEO1, NEPRO-AS1, NES, NEU3, NEU4, NEURL2, NEURL3, NFE2L2, NFIB, NFIL3, NFKBIA, NFKBIL1, NFKBIZ,
NFYB, NGDN, NHSL3, NIBAN2, NIBAN3, NIN, NINJ1, NIP7, NIPAL2, NIPAL3, NIPSNAP3A, NIT2, NKAIN1, NKAP, NKAPD1, NKAPP1, NKD2, NKILA, NKIRAS1, NLRC5, NME1, NME1-NME2, NMNAT1, NNMT, NOB1,
NOC3L, NOG, NOL10, NOL12, NOL4L, NOL8, NOP16, NOP35P1, NOSIP, NOTCH2P1, NOTUM, NOVA1, NOVA1-DT, NOXA1, NPC1, NPC2, NPDC1, NPM1, NPR1, NPR3, NPY1R, NQO2, NQO2-AS1, NR1H2, NR1H3,
NR2C1, NR2F1-AS1, NR2F2-AS1, NR4A3, NR6A1, NRAV, NRDC, NRP2, NRTN, NRXN2, NSA2, NSD3, NSFL1C, NSG2, NSL1, NT5DC3, NTRK1, NTRK2, NUB1, NUDCD3, NUF2, NUMA1, NUP107, NUP153, NUP188,
NUP37, NUP42, NUSAP1, NUTF2, NVL, NXF1, OAZ1, OAZ3, OBSL1, OCEL1, OCRL, ODAD1, ODF2, OGDH, OGFOD3, OGT, OIP5, OLA1, OLFM1, OLFM3, OLFML2A, OLFML3, OMA1, OPA1, OPN3,
OR1X1P, ORC2, ORMDL2, OSBPL11, OSBPL7, OSER1, OSER1-DT, OSGEPL1, OSGIN1, OSMR, OSTM1, OTOP2, OTUD7B, OTX1, OXCT1, OXTR, P3H2, P3H2-AS1, P3H4, PABPC1, PACS2, PADI2, PAFAH2, PAIP1, PALLD,
PALM, PALM2, PALM2AKAP2, PALS2, PAN2, PAPOLA, PAQR4, PAQR8, PARAIL, PARP10, PARP14, PARP3, PARP9, PARPBP, PARVG, PASK, PATL2, PBX1, PBX3, PCAT7, PCBP1-AS1, PCBP4, PCCA, PCDH1, PCDH15,
PCDHB10, PCDHB13, PCDHB14, PCDHB15, PCDHB3, PCDHB7, PCDHB9, PCDHGA11, PCDHGB3, PCDHGB5, PCDHGB7, PCED1B, PCGEM1, PCGF3-AS1, PCID2, PCLAF, PCNA, PCNT, PCNX1, PCOLCE2, PCSK5, PCTP, PDCD2, PDCD6IP, PDE2A,
PDE2A-AS1, PDE4A, PDE4B, PDE5A, PDE6D, PDE7A, PDE7B, PDE7B-AS1, PDGFD, PDGFRA, PDIA6, PDLIM2, PDP1, PDRG1, PDS5A, PDXDC1, PDXK, PDZD2, PDZD9, PDZRN3, PELI3, PELP1, PELP1-DT, PER1, PER2,
PEX10, PEX11G, PEX13, PEX2, PEX3, PEX5, PFKFB3, PFKFB3-AS1, PFKL, PFKM, PFN2, PGAP4, PGBD1, PGD, PGS1, PHB2, PHF19, PHF21A, PHKA2, PHKG1, PHLDA1, PHLDA1-AS1, PHLDB1, PHOSPHO1, PHPT1,
PHTF1, PHTF2, PICALM, PICART1, PIDD1, PIERCE1, PIEZO1, PIGC, PIGG, PIGL, PIGO, PIGO-AS1, PIGP, PIGZ, PIH1D2, PIK3C2B, PIK3CA, PIK3CA-DT, PIK3IP1, PIK3R1, PIK3R2, PIK3R5, PIM1, PIP4P2, PIP5KL1,
PITPNC1, PITPNM1, PITPNM3, PITX1, PITX1-AS1, PKIG, PKMYT1, PKN2, PLA2G4D, PLA2G6, PLAC9, PLAUR, PLCB4, PLCD3, PLCG1, PLCG1-AS1, PLCL2, PLCXD2, PLEC, PLEKHA6, PLEKHF2, PLEKHG2, PLEKHH1, PLEKHJ1, PLEKHM1P1,
PLEKHM3, PLEKHO2, PLK2, PLK3, PLOD2, PLP1, PLPP6, PLSCR1, PLTP, PLXDC1, PLXNB3, PLXND1, PMAIP1, PMFBP1, PMP22, PMS2, PNP, POC1B-GALNT4, POFUT3, POGZ, POLD4, POLDIP3, POLE, POLG2, POLM,
POLQ, POLR1F, POLR2G, POLR2J, POLR2J3-UPK3BL2, POLR3B, POLR3C, POLR3E, POMK, POMT1, POMT2, POP4, PORCN, PORCN-DT, POU2F2, POU2F3, POU6F2, PPARG, PPCDC, PPFIA3, PPIAP63, PPIAP68, PPIC, PPIH, PPIP5K2,
PPM1A, PPM1J, PPM1L, PPP1R12A, PPP1R12A-AS1, PPP1R14B, PPP1R14B-AS1, PPP1R15B, PPP1R37, PPP1R3B, PPP1R3C, PPP1R3E, PPP1R7, PPP1R8, PPP2CA, PPP2R2B, PPP2R2C, PPP2R5B, PPP2R5E, PPP3CC, PPP4R2, PPP4R3A, PPP5D1P, PPP6R1, PPP6R2,
PPT2, PRDM10-DT, PRDM16, PRDM4, PRDM9, PRELID3BP5, PREPL, PREX1, PRIM2, PRKAB1, PRKAB2, PRKAR1A, PRKCA, PRKCH, PRKCSH, PRKG1-AS1, PRLR, PRMT1, PRO1804, PROS1, PRP4K, PRPF18, PRPF40A, PRR16, PRR5L,
PRR7, PRRC1, PRRC2B, PRRG2, PRRT1, PRRT3-AS1, PRSS23, PRSS27, PRSS51, PRSS56, PRTG, PRUNE1, PRXL2C, PSD3, PSG6, PSIP1, PSMA1, PSMA2, PSMA2P3, PSMB10, PSMB6, PSMC2, PSMC3IP, PSMC5, PSMD12,
PSMD14, PSMD14-DT, PSMD3, PSMD9, PSMF1, PSMG3, PSMG3-AS1, PSMG4, PSORS1C1, PSTK, PTBP1, PTBP3, PTCD1, PTCH1, PTEN, PTGER2, PTGFR, PTGR1, PTHLH, PTK2B, PTK6, PTK7, PTMA, PTP4A3, PTPA,
PTPDC1, PTPN18, PTPN21, PTPN23, PTPN23-DT, PTPN4, PTPRE, PTPRG, PTPRM, PTPRN, PTPRS, PTPRU, PTX3, PUF60, PURB, PUS10, PXDN, PXDNL, PXK, PXMP2, PXN, PXYLP1, PYCR2, PYURF, QNG1,
QRICH1, R3HCC1, R3HDM2-DT, RAB11FIP5, RAB13, RAB1A, RAB26, RAB27A, RAB2B, RAB30, RAB30-DT, RAB37, RAB3IL1, RAB3IP, RAB3IP-DT, RAB40C, RABAC1, RAC3, RACK1, RAD51D, RAD52, RAD54B, RAD54L, RAG1, RAI1,
RALBP1, RAMP1, RAN, RANBP2, RAP1B, RAP1GAP2-AS1, RAPGEF1, RAPGEF3, RAPH1, RARS1, RASD1, RASGEF1B, RASGRP2, RASGRP3, RASSF5, RASSF8-AS1, RBBP5, RBBP6, RBL1, RBM15, RBM28, RBM43, RBM44, RBM45, RBM4B,
RBMS3, RBMS3-AS3, RBPMS, RBSN, RCAN1, RCE1, RCOR1, RCOR3, RDH5, REEP1, REEP4, REEP5, REL, RELL1, RERE, RERG, RERGL, RESF1, RETREG1, REXO4, REXO5, RFK, RFT1, RFX1, RFX5,
RGMB, RGMB-AS1, RGPD8, RGS4, RGS5, RGS6, RGS7, RHBDF1, RHNO1, RHOBTB2-AS1, RHOBTB3, RHOC, RHOF, RHOG, RICTOR, RILP, RIMKLB, RMDN1, RMP24, RMP64, RMRP, RN7SKP92, RN7SL382P, RN7SL444P, RN7SL521P,
RN7SL784P, RN7SL832P, RNA5SP158, RNA5SP283, RNASEH1, RNASEH1-DT, RND3, RNF11, RNF115, RNF123, RNF130, RNF138, RNF145, RNF150, RNF152, RNF157, RNF166, RNF19B, RNF20, RNF215, RNF216, RNF216P1, RNF41, RNFT2, RNMT,
RNPEPL1, RNU1-38P, RNU1-8P, RNU2-2, RNU2-37P, RNU4ATAC, RNU5B-1, RNU5D-1, RNU5E-1, RNU6-1177P, RNU6-1309P, RNU6-409P, RNU6-559P, RNU6-821P, RNU6-826P, RNU6-883P, RNU7-140P, RNU7-27P, RNVU1-28, RNY4, ROBO1, ROCK1, ROCK1P1, ROR1, RORA-AS1,
RPAP2, RPGR, RPH3AL, RPIA, RPL10A, RPL15, RPL17, RPL17-C18orf32, RPL21P25, RPL23AP21, RPL26P28, RPL27A, RPL29, RPL30P9, RPL36A, RPL36A-HNRNPH2, RPL36AL, RPL37, RPL37A, RPL37A-DT, RPL39L, RPL7AP11, RPLP0P2, RPN2, RPP30,
RPRM, RPS14, RPS15, RPS20P28, RPS20P29, RPS27L, RPS28, RPS2P46, RPS3, RPS6, RPS7, RRAS2, RRM2, RRP15, RRP8, RRP9, RSAD1, RSPH3, RSPO2, RSRC1, RSRC2, RSRP1, RTL9, RTN4, RTN4R,
RTN4RL1, RTTN, RUFY4, RUNDC3A, RUNX1T1, RUSC1, RUSC1-AS1, RUVBL1-AS1, RWDD1, RWDD3, RWDD3-DT, RWDD4, RXFP3, RXYLT1, RYR2, S100A1, S100A13, S100A14, S100A16, S100A2, S100A3, SAAL1, SACK1A, SACK1D, SAMD4A,
SAMD5, SAPCD2P2, SAR1B, SARAF, SAT1, SAT1-DT, SAT2, SAXO2, SBF2-AS1, SBNO2, SCAI, SCARNA2, SCFD1, SCG2, SCGB2A1, SCIRT, SCLY, SCN1A, SCN2A, SCN3A, SCN4B, SCN8A, SCO2, SCRIB, SCRN2,
SCTR-AS1, SCYL1, SDAD1P1, SDC1, SDCBP2, SDCBP2-AS1, SDF2L1, SDK2, SEC13, SEC14L1, SEC22B, SEC31B, SEC61B, SECISBP2, SEH1L, SEL1L3, SELENOI, SELENOM, SEMA3B, SEMA3C, SEMA3D, SEMA3F, SEMA4B, SEMA4F, SENP1,
SENP5, SENP8, SEPTIN11, SEPTIN2, SEPTIN9, SERINC5, SERP1, SERPINB8, SERPINE2, SERTAD2, SETD2, SETD3, SEZ6L, SF1, SF3A2, SF3A3, SF3B6, SGCZ, SGK1, SGO2, SGPL1, SGPP1, SH2D6, SH3BP4, SH3BP5,
SH3GLB1, SH3GLB2, SH3PXD2B, SH3RF1, SH3RF2, SHANK1, SHARPIN, SHB, SHBG, SHC4, SHISA5, SHOX2, SHQ1, SIK2, SIK3, SIRAL2, SKAP2, SKIL, SKP2, SLBP, SLC10A3, SLC12A2, SLC12A2-DT, SLC12A4, SLC12A5-AS1,
SLC12A9, SLC16A5, SLC16A7, SLC17A8, SLC22A17, SLC24A1, SLC25A21, SLC25A22, SLC25A29, SLC25A45, SLC26A6, SLC29A3, SLC2A1, SLC2A1-DT, SLC2A4, SLC2A4RG, SLC2A8, SLC30A5, SLC33A1, SLC33A2, SLC35A3, SLC35A4, SLC35D2, SLC35E2B, SLC36A1,
SLC37A2, SLC38A10, SLC38A4-AS1, SLC39A11, SLC39A13, SLC39A3, SLC41A2, SLC44A1, SLC45A4, SLC47A2, SLC48A1, SLC4A1AP, SLC4A5, SLC4A8, SLC4A8-AS1, SLC60A1, SLC60A2, SLC60A2-DT, SLC6A15, SLC7A5, SLC7A7, SLC8A1, SLC9A1, SLC9A3-OT1, SLC9A4,
SLC9A5, SLC9A7, SLCO3A1, SLCO4A1, SLFNL1, SLIT3, SLX9, SMAD1, SMAD5, SMARCD1, SMARCD2, SMARCD3, SMC2, SMC4, SMCO4, SMG1P3, SMG5, SMG6, SMG7, SMG7-AS1, SMG8, SMIM29, SMO, SMPD3, SMPD4BP,
SMYD3, SNAI2, SNAP25-AS1, SNAP47, SNAPC4, SNF8, SNHG20, SNHG28, SNHG33, SNHG7, SNORA13, SNORA73A, SNORD15A, SNORD1C, SNORD58B, SNORD95, SNRNP70, SNRPB, SNRPD2, SNRPE, SNX10, SNX12, SNX16, SNX18, SNX33,
SNX6, SOAT1, SOCS2, SOCS3, SOCS3-DT, SOD2, SORBS3, SORCS2, SOS1, SOX13, SOX2-OT, SOX6, SP140L, SP2, SP3, SPAG1, SPAG9, SPART, SPATA20, SPATC1L, SPATS2, SPCS3, SPCS3-AS1, SPEF2, SPIN1,
SPINDOC, SPINT2, SPIRE1, SPIRE2, SPMIP4, SPOCD1, SPOCK1, SPOPL, SPRED1, SPRED2, SPRING1, SPRY4, SPRYD4, SPTAN1, SPTB, SPX, SRCAP, SREK1IP1, SRFBP1, SRGAP1, SRP19, SRP9, SRRM1, SRRM3, SRSF3,
SRSF9, SSBP1, SSBP2, SSH1, SSUH2, ST6GALNAC2, ST6GALNAC6, ST7L, ST8SIA1, STAG1-DT, STAP2, STARD10, STARD7, STAT1, STAT3, STAT6, STAU2, STEAP2, STEAP2-AS1, STIMATE, STIMATE-MUSTN1, STK10, STK11, STK17A, STK17B,
STK32B, STK35, STMN1, STMP1, STOML2, STPG1, STRN, STRN4, STT3B, STUM, STX16, STX16-NPEPL1, STX18, STX18-AS1, STX3, STX8, STYXL1, SUCLG2, SUCLG2-DT, SUDS3, SUFU, SUGCT, SUGT1, SUGT1-DT, SUGT1P1,
SULF2, SUMO1, SUPT7L, SVIL, SYBU, SYCP2, SYMPK, SYN3, SYNJ2, SYNM, SYNPR, SYS1, SYS1-DBNDD2, SYT17, SYT7, TAB2, TACC1, TACO1, TADA3, TAF12, TAF4, TAF5L, TAFA2, TAFA5, TALDO1,
TAP2, TARDBP, TARID, TARS1, TARS2, TAT-AS1, TATDN2, TATDN3, TBC1D1, TBC1D13, TBC1D19, TBC1D22A, TBC1D24, TBC1D2B, TBC1D3P7, TBC1D4, TBC1D9B, TBL1X, TBL1XR1, TBX10, TBX3, TBX6, TCEAL4, TCEANC, TCF12,
TCF25, TCF4, TCF7, TCF7L1, TCF7L2, TCHP, TCTN3, TDP2, TDRD10, TDRD7, TEAD1, TEAD4, TECPR2, TEDC1, TEFM, TENM4, TENT4A, TEX48, TEX53, TEX55, TFAP2A, TFAP2C, TFDP2, TFE3, TFEB,
TFPI, TGFB1I1, TGFBI, TGFBR1, TGFBR3, TGIF2, TGIF2-RAB5IF, TGS1, THAP1, THAP10, THBS1, THBS4-AS1, THEM4, THEM6, THSD4, THTPA, THUMPD1, TIGD1, TIGD2, TIGD5, TIGD6, TIMM22, TIMM29, TIMM9, TIMMDC1,
TIPARP, TIPE2, TJAP1, TLCD1, TLCD5, TLDC2, TLE1, TLE5, TLE6, TLK2, TLL2, TLR10, TM4SF19-AS1, TM7SF3, TM9SF1, TM9SF3, TMA16, TMBIM4, TMBIM6, TMC4, TMCC2, TMCC3, TMCO1, TMCO6, TMED3,
TMEM101, TMEM106C, TMEM108, TMEM116, TMEM120B, TMEM121, TMEM131, TMEM132B, TMEM14A, TMEM161A, TMEM167B, TMEM184B, TMEM192, TMEM219, TMEM230, TMEM231, TMEM234, TMEM237, TMEM242, TMEM263, TMEM263-DT, TMEM266, TMEM267, TMEM33, TMEM41A,
TMEM60, TMEM68, TMEM79, TMEM82, TMEM91, TMOD2, TMPO, TMPO-AS1, TMTC1, TMTC2, TMX4, TNFRSF10C, TNFRSF11B, TNFRSF14, TNFRSF8, TNK2, TNNT1, TNNT2, TNRC6C, TNS1, TNS2, TOE1, TONSL, TOP2B, TOP3B,
TOP6BL, TOR2A, TOX, TOX-DT, TOX4, TP53BP2, TP53I11, TPD52, TPD52L2, TPGS1, TPH2, TPI1, TPK1, TPM1, TPM4, TPRA1, TRA2A, TRABD2B, TRAF6, TRAFD1, TRAM1, TRAPPC11, TRAPPC12, TRAPPC3, TRAPPC6B,
TRAV13-2, TRAV5, TRBV13, TRCR1, TRDMT1, TRERF1, TREX1, TREX2, TRGV1, TRGV4, TRGV5P, TRGV7, TRGV9, TRHDE, TRIB2, TRIB3, TRIM14, TRIM15, TRIM2, TRIM25, TRIM35, TRIM52, TRIM56, TRIM7, TRIP10,
TRIP4, TRNP1, TRPC2, TRPC4, TRPM7, TRUB2, TSC1, TSC22D2, TSC22D3, TSEN15, TSEN2, TSEN54, TSHZ3, TSKU, TSKU-AS1, TSLIG3C, TSNARE1, TSPAN31, TSPAN4, TSR2, TSSC4, TSSK6, TTC19, TTC21B, TTC24,
TTC3, TTC31, TTC39A, TTC39C, TTC4, TTC41P, TTC5, TTI2, TTL, TTLL1, TTLL4, TUBA1B, TUBA4A, TUBB2A, TUBB8, TUBGCP3, TULP3, TUT1, TVP23B, TWF1, TWSG1, TWSG1-DT, TXNDC11, TXNRD1, TYRO3,
TYW5, U2AF2, U2SURP, U2SURP-AS1, UBA5, UBASH3B, UBB, UBE2B, UBE2E1, UBE2E2, UBE2E2-DT, UBE2F, UBE2F-SCLY, UBE2L6, UBE2Q1, UBE2V1P4, UBE2V2, UBE3B, UBE3D, UBE4B, UBP1, UBTF, UCP2, UEVLD, UGCG,
UGGT1, UGP2, UHRF1, UIMC1, ULK2, ULK4, UNC119B, UNC45A, UNC50, UNC5B, UNC79, UNC80, UPF1, UQCC1, UQCC2, UQCRBP2, UQCRQ, URB2, URGCP, URGCP-MRPS24, URM1, USF1, USF2, USH1G, USHBP1,
USP15, USP2, USP2-AS1, USP30, USP40, USP42, USP44, USP47, USP7, USP8, USP9X, UST, UTP3, UTRN, UVSSA, VANGL1, VARS1, VARS2, VASH1, VASN, VASP, VDR, VEZT, VGLL3, VGLL4,
VIT, VKORC1, VN1R28P, VN1R38P, VPS13A, VPS13B, VPS13B-DT, VPS13D, VPS25, VPS28, VPS35L, VPS36, VPS39, VPS41, VPS51, VPS72, VPS9D1, VSIG1, VSIG10, VTA1, VTI1A, VTI1B, VTRNA1-1, VWA7, VWA8,
VWA8-AS1, VWC2L, VXN, WARS1, WASHC3, WBP1, WDFY3-AS2, WDR11, WDR11-DT, WDR17, WDR19, WDR24, WDR25, WDR31, WDR36, WDR38, WDR5B, WDR6, WDR70, WDR74, WDR83, WDR83OS, WDR89, WEE2-AS1, WFDC2,
WHRN, WHSC1L2P, WIPF1, WIZ, WLS, WNT2B, WNT5A, WNT7A, WTAP, WTIP, WWC2, WWC2-AS2, XCR1, XKR9, XPNPEP1, XPOT, XPR1, XXYLT1, YARS2, YBEY, YBX3, YEATS4, YES1, YIPF2, YKT6,
YTHDF1, YWHAE, YWHAG, YWHAQ, YY1, Y_RNA, Z97653.1, Z98752.4, ZBED3-AS1, ZBED8, ZBTB12, ZBTB20, ZBTB35, ZBTB37, ZBTB4, ZBTB45, ZBTB7A, ZC2HC1C, ZC3H12A, ZC3H12C, ZC3H4, ZC3HC1, ZCCHC8, ZCWPW1, ZDHHC12,
ZDHHC6, ZEB2, ZEB2-AS1, ZER1, ZFAND2A, ZFAND2A-DT, ZFAND6, ZFHX2, ZFHX4, ZFP28, ZFP28-DT, ZFP36, ZFP36L2, ZFP64, ZFP82, ZFP90, ZFTRAF1, ZFYVE9, ZIC1, ZIC4, ZKSCAN3, ZMIZ1-AS1, ZMPSTE24, ZMYM4, ZNF114,
ZNF165, ZNF185, ZNF19, ZNF195, ZNF20, ZNF205, ZNF213, ZNF213-AS1, ZNF217, ZNF221, ZNF234, ZNF236, ZNF236-DT, ZNF250, ZNF266, ZNF276, ZNF280D, ZNF295-AS1, ZNF3, ZNF326, ZNF329, ZNF341, ZNF346, ZNF35, ZNF354A,
ZNF385A, ZNF391, ZNF395, ZNF397, ZNF398, ZNF410, ZNF425, ZNF436, ZNF436-AS1, ZNF461, ZNF462, ZNF474-AS1, ZNF475, ZNF487, ZNF491, ZNF493, ZNF501, ZNF526, ZNF536, ZNF561, ZNF561-AS1, ZNF564, ZNF568, ZNF569, ZNF570,
ZNF579, ZNF580, ZNF581, ZNF593, ZNF596, ZNF610, ZNF611, ZNF616, ZNF621, ZNF627, ZNF638, ZNF646, ZNF664, ZNF668, ZNF672, ZNF687, ZNF687-AS1, ZNF695, ZNF696, ZNF7, ZNF703, ZNF706, ZNF710, ZNF721, ZNF746,
ZNF76, ZNF763, ZNF767P, ZNF770, ZNF775, ZNF782, ZNF783, ZNF790, ZNF821, ZNF827, ZNF84, ZNF84-DT, ZNF843, ZNF888, ZNF892, ZNHIT6, ZNRF1, ZSCAN12, ZSCAN16-AS1, ZSCAN9, ZSWIM5, ZSWIM7, ZYG11A
